microRNA set: ACAGUAG
Species: Sus scrofa
Database: miEAA, miRBase Seed family mature

microRNAs (1):
- ssc-miR-199b-3p
